GO term: sterol 14-demethylase activity
Species: Xenopus laevis
Database: Gene Ontology annotations
Description: Catalysis of the reaction: a 14alpha-methyl steroid + 3 O2 + 3 reduced [NADPH-hemoprotein reductase] = a delta14 steroid + formate + 4 H+ + 4 H2O + 3 oxidized [NADPH-hemoprotein reductase].
Identifier: GO:0008398
Parent terms: is a oxidoreductase activity, acting on paired donors, with incorporation or reduction of molecular oxygen, reduced flavin or flavoprotein as one donor, and incorporation of one atom of oxygen; is a demethylase activity
Aspect: molecular function
Evidence codes: IEA electronic annotation

Genes annotated directly (2):
- cyp51a1.L (cytochrome P450 family 51 subfamily A member 1 L homeolog): enables, IEA
- cyp51a1.S (cytochrome P450 family 51 subfamily A member 1 S homeolog): enables, IEA
